limb mesenchyme (part 1 of 2)
Mus musculus, Alliance of Genome Resources curated wild-type expression

Identifier: EMAPA:32705
Parent terms: is a embryo mesenchyme; part of limb
Child terms with annotated genes: forelimb bud mesenchyme (312); hindlimb ridge mesenchyme (26); hindlimb bud mesenchyme (191); limb interdigital region mesenchyme (101); forelimb mesenchyme (660); hindlimb mesenchyme (624); limb joint primordium (68); limb cartilage condensation (337); limb pre-cartilage condensation (171); digit mesenchyme (213)
Aspect: anatomical structure
Further genes annotated only to more specific terms: 738

Genes expressed here (816):
- Btf3: (TS19, RNA in situ) PMID:20059953; (TS15, RNA in situ) PMID:20059953; 1 more
- Pdgfc: (TS15, RNA in situ) PMID:10960785
- Ror1: (TS17, RNA in situ) PMID:11429290
- Gm27544: (TS19, RNA in situ) PMID:17911046
- Asb10: (TS19, RNA in situ) PMID:20059953
- Mxd4: (TS17, RNA in situ) PMID:20059953; (TS19, RNA in situ) PMID:9519870; 1 more
- Tshz1: (TS19, RNA in situ) PMID:20059953; (TS17, RNA in situ) PMID:20059953
- Depdc5: (TS19, RNA in situ) PMID:20059953
- Zfp422: (TS19, RNA in situ) PMID:20059953
- Rcor3: (TS19, RNA in situ) PMID:20059953
- Scube3: (TS15, RNA in situ) PMID:17258941; (TS17, RNA in situ) PMID:17258941; 1 more
- Col10a1: (TS24, immunohistochemistry) PMID:24344131
- Twist1: (TS15, RNA in situ) PMID:15735646; (TS15, RNA in situ) PMID:20059953; 6 more
- Neurod1: (TS19, RNA in situ) PMID:20059953
- Fbxo24: (TS17, RNA in situ) PMID:20059953; (TS19, RNA in situ) PMID:20059953
- Rnf5 (ring finger protein 5): (TS19, RNA in situ) PMID:20059953
- Cxcl2 (C-X-C motif chemokine ligand 2): (TS21, immunohistochemistry) PMID:11444905
- Tcf12: (TS17, RNA in situ) PMID:20059953; (TS15, RNA in situ) PMID:20059953; 1 more
- 9030624G23Rik: (TS17, RNA in situ) PMID:20059953; (TS19, RNA in situ) PMID:20059953
- Rps10: (TS17, RNA in situ) PMID:20059953; (TS15, RNA in situ) PMID:20059953; 1 more
- Ubtf: (TS17, RNA in situ) PMID:20059953
- Ankrd10: (TS17, RNA in situ) PMID:20059953; (TS15, RNA in situ) PMID:20059953; 1 more
- Etv5: (TS14, RNA in situ) PMID:19386268; (TS15, RNA in situ) PMID:19386268; 8 more
- Tmpo: (TS15, RNA in situ) PMID:20059953; (TS19, RNA in situ) PMID:20059953; 1 more
- Ank1: (TS17, RNA in situ) PMID:20059953; (TS19, RNA in situ) PMID:20059953
- Tgfb2: (TS17, RNA in situ) PMID:1373953
- Hmgn3: (TS19, RNA in situ) PMID:20059953
- Foxp1: (TS19, RNA in situ) PMID:20059953
- Robo1: (TS19, RNA in situ) PMID:10433822
- Bmpr1b: (TS17, RNA in situ) PMID:10631182; (TS21, RNA in situ) PMID:7811286; 2 more
- Epas1: (TS17, RNA in situ) PMID:20059953; (TS15, RNA in situ) PMID:20059953
- Polr3d: (TS19, RNA in situ) PMID:20059953; (TS15, RNA in situ) PMID:20059953; 1 more
- Etl4 (enhancer trap locus 4): (TS19, knock-in reporter) PMID:16204209
- Cnot3: (TS19, RNA in situ) PMID:20059953; (TS17, RNA in situ) PMID:20059953
- Zeb2: (TS19, RNA in situ) PMID:20059953
- Sdc2: (TS18, immunohistochemistry) PMID:8187643
- Pdgfrb: (TS17, RNA in situ) PMID:8018985
- Snd1: (TS17, RNA in situ) PMID:20059953; (TS19, RNA in situ) PMID:20059953; 1 more
- Popdc2: (TS20, knock-in reporter) PMID:18189275
- Fbn2: (TS16, RNA in situ) PMID:7744963
- Oprd1: (TS21, RNA in situ) PMID:9502813
- Mki67: (TS19, immunohistochemistry) PMID:40959964
- Meox1: (TS19, RNA in situ) PMID:20059953; (TS17, RNA in situ) PMID:20059953
- Tfcp2l1: (TS19, RNA in situ) PMID:20059953
- Taf12 (TATA-box binding protein associated factor 12): (TS17, RNA in situ) PMID:20059953; (TS19, RNA in situ) PMID:20059953; 1 more
- Tbx4 (T-box 4): (TS17, RNA in situ) PMID:20059953; (TS19, RNA in situ) PMID:20059953; 1 more
- Xab2: (TS19, RNA in situ) PMID:20059953
- Thrap3: (TS17, RNA in situ) PMID:20059953; (TS15, RNA in situ) PMID:20059953; 1 more
- Jarid2: (TS15, RNA in situ) PMID:20059953; (TS17, RNA in situ) PMID:20059953; 1 more
- Hoxb6: (TS17, RNA in situ) PMID:20059953; (TS15, RNA in situ) PMID:20059953; 1 more
- Mest: (TS15, RNA in situ) PMID:7550314
- Ano1: (TS19, western) PMID:36388955; (TS17, RNA in situ) PMID:17911046; 1 more
- Xrcc6: (TS19, RNA in situ) PMID:20059953
- Ppp2r1a: (TS15, RNA in situ) PMID:20059953; (TS19, RNA in situ) PMID:20059953; 1 more
- Brdt (bromodomain, testis-specific): (TS19, RNA in situ) PMID:20059953
- Mcm6 (minichromosome maintenance complex component 6): (TS17, RNA in situ) PMID:20059953; (TS15, RNA in situ) PMID:20059953; 1 more
- Cxcr4: (TS18, RNA in situ) PMID:16166380; (TS17, RNA in situ) PMID:16166380; 1 more
- Spry4: (TS17, RNA in situ) PMID:29964027
- E2f6: (TS19, RNA in situ) PMID:20059953; (TS17, RNA in situ) PMID:20059953; 1 more
- Mybl2 (Myb proto-oncogene like 2): (TS19, RNA in situ) PMID:20059953; (TS15, RNA in situ) PMID:20059953
- Atf2: (TS19, RNA in situ) PMID:20059953; (TS17, RNA in situ) PMID:20059953
- Rbm39: (TS19, RNA in situ) PMID:20059953
- Mllt3: (TS19, RNA in situ) PMID:20059953; (TS17, knock-in reporter) PMID:12242306; 1 more
- Hand2: (TS20, RNA in situ) PMID:15735646; (TS17, RNA in situ) PMID:15735646; 4 more
- Chrdl1: (TS17, RNA in situ) PMID:11401399; (TS23, RNA in situ) PMID:11401399
- Med6: (TS15, RNA in situ) PMID:20059953
- Pitx2: (TS20, knock-in reporter) PMID:17166778; (TS18, RNA in situ) PMID:8944018; 1 more
- Oprk1: (TS21, RNA in situ) PMID:9502813
- Jun: (TS19, RNA in situ) PMID:20059953; (TS17, RNA in situ) PMID:20059953
- Ankrd53: (TS19, RNA in situ) PMID:20059953
- Met: (TS15, RNA in situ) PMID:8631159
- Ssbp3: (TS15, RNA in situ) PMID:20059953; (TS19, RNA in situ) PMID:20059953; 1 more
- Tfe3: (TS19, RNA in situ) PMID:20059953
- Cdh15: (TS18, immunohistochemistry) PMID:7881128
- Pml: (TS19, RNA in situ) PMID:20059953
- Hey1: (TS17, RNA in situ) PMID:20059953; (TS19, RNA in situ) PMID:20059953
- Tcf7l2: (TS16, immunohistochemistry) PMID:22573616; (TS17, RNA in situ) PMID:20059953; 2 more
- Zfp410: (TS17, RNA in situ) PMID:20059953
- Zfp692: (TS19, RNA in situ) PMID:20059953; (TS17, RNA in situ) PMID:20059953
- Btg1: (TS19, RNA in situ) PMID:20059953; (TS17, RNA in situ) PMID:20059953
- Hmgb2: (TS15, RNA in situ) PMID:20059953; (TS19, RNA in situ) PMID:20059953; 1 more
- Eomes: (TS19, RNA in situ) PMID:20059953
- Psmc5: (TS19, RNA in situ) PMID:20059953; (TS15, RNA in situ) PMID:20059953
- Gart: (TS17, RNA in situ) PMID:12466854
- Smarca4: (TS19, RNA in situ) PMID:20059953; (TS15, RNA in situ) PMID:20059953; 1 more
- Uba3: (TS19, RNA in situ) PMID:20059953; (TS17, RNA in situ) PMID:20059953
- Egr1: (TS19, RNA in situ) PMID:20059953
- Polr1a: (TS19, RNA in situ) PMID:20059953; (TS17, RNA in situ) PMID:20059953
- Tmsb10: (TS15, RNA in situ) PMID:8925915
- Polr2b: (TS17, RNA in situ) PMID:20059953; (TS19, RNA in situ) PMID:20059953
- Sned1: (TS17, RNA in situ) PMID:15162516
- Zfp185: (TS24, RNA in situ) PMID:9268636; (TS26, RNA in situ) PMID:9268636
- Prrx1: (TS19, RNA in situ) PMID:20059953; (TS17, RNA in situ) PMID:10625532; 2 more
- Dact3: (TS17, RNA in situ) PMID:16881060
- Zfp740: (TS17, RNA in situ) PMID:20059953
- Igfbp5: (TS23, RNA in situ) PMID:21267068
- Papola: (TS17, RNA in situ) PMID:20059953
- Zfp523: (TS19, RNA in situ) PMID:20059953
- Tfeb: (TS19, RNA in situ) PMID:20059953
- Hmbox1: (TS19, RNA in situ) PMID:20059953; (TS17, RNA in situ) PMID:20059953
- Dab1: (TS20, RNA in situ) PMID:24519818; (TS21, RNA in situ) PMID:24519818; 1 more
- Myog: (TS19, western) PMID:36388955; (TS19, RNA in situ) PMID:20059953; 1 more
- Ammecr1l: (TS17, RNA in situ) PMID:20059953
- Psip1: (TS19, RNA in situ) PMID:20059953
- Pou2f2: (TS19, RNA in situ) PMID:20059953
- Stra6: (TS19, RNA in situ) PMID:9203140
- Rab18: (TS19, RNA in situ) PMID:20059953
- Etv4: (TS14, RNA in situ) PMID:19386268; (TS15, RNA in situ) PMID:19386268; 5 more
- Mtss1 (MTSS I-BAR domain containing 1): (TS19, RNA in situ) PMID:12482861; (TS20, RNA in situ) PMID:12482861
- Smad6: (TS19, RNA in situ) PMID:20059953
- Pax3: (TS17, RNA in situ) PMID:9545534; (TS17, RNA in situ) PMID:9486530; 9 more
- Polr2e: (TS17, RNA in situ) PMID:20059953; (TS19, RNA in situ) PMID:20059953; 1 more
- Glis3 (GLIS family zinc finger 3): (TS17, RNA in situ) PMID:14500813
- Cdh3 (cadherin 3): (TS20, RNA in situ) PMID:15805154
- Tal1: (TS19, RNA in situ) PMID:20059953
- Sox13: (TS19, RNA in situ) PMID:20059953
- Asb8: (TS19, RNA in situ) PMID:20059953
- Smarce1: (TS17, RNA in situ) PMID:20059953; (TS19, RNA in situ) PMID:20059953; 1 more
- Hes1: (TS17, RNA in situ) PMID:20059953; (TS19, RNA in situ) PMID:20059953; 1 more
- Ift88: (TS20, immunohistochemistry) PMID:25807483
- Supt5: (TS17, RNA in situ) PMID:20059953; (TS19, RNA in situ) PMID:20059953
- Hoxc13: (TS19, RNA in situ) PMID:20059953
- Xbp1: (TS19, RNA in situ) PMID:20059953
- Akr1a1: (TS19, RNA in situ) PMID:10842086
- Nes: (TS19, immunohistochemistry) PMID:9084133
- Snrpb: (TS17, RNA in situ) PMID:20059953; (TS15, RNA in situ) PMID:20059953; 1 more
- Efnb1: (TS20, RNA in situ) PMID:24056079
- Rlim: (TS17, RNA in situ) PMID:20059953; (TS19, RNA in situ) PMID:20059953
- Taf1c: (TS19, RNA in situ) PMID:20059953
- Nfyc: (TS17, RNA in situ) PMID:20059953; (TS19, RNA in situ) PMID:20059953; 1 more
- Rfx6: (TS15, RNA in situ) PMID:20059953; (TS19, RNA in situ) PMID:20059953; 1 more
- Apcdd1: (TS17, RNA in situ) PMID:15465500
- Col2a1: (TS26, RNA in situ) PMID:9119111; (TS23, RNA in situ) PMID:9119111; 14 more
- Eya4: (TS19, RNA in situ) PMID:20059953; (TS15, RNA in situ) PMID:20059953; 1 more
- Med30: (TS19, RNA in situ) PMID:20059953
- Maged1: (TS15, RNA in situ) PMID:20059953; (TS19, RNA in situ) PMID:20059953; 1 more
- Asz1: (TS17, RNA in situ) PMID:20059953; (TS19, RNA in situ) PMID:20059953
- Rarg: (TS22, RNA in situ) PMID:1353971; (TS17, RNA in situ) PMID:1353971
- Cdc5l: (TS17, RNA in situ) PMID:20059953; (TS19, RNA in situ) PMID:20059953
- Sqstm1: (TS17, RNA in situ) PMID:20059953; (TS19, RNA in situ) PMID:20059953; 1 more
- Sall3: (TS15, RNA in situ) PMID:20059953; (TS19, RNA in situ) PMID:20059953; 1 more
- Trps1: (TS17, RNA in situ) PMID:20059953; (TS15, RNA in situ) PMID:20059953; 1 more
- Tfap4: (TS17, RNA in situ) PMID:20059953
- Rem2: (TS19, RNA in situ) PMID:20059953
- Snai1: (TS15, RNA in situ) PMID:11703922; (TS15, RNA in situ) PMID:20059953; 2 more
- Bmp4 (bone morphogenetic protein 4): (TS19, RNA in situ) PMID:11171399; (TS17, RNA in situ) PMID:11171399; 3 more
- Ccnc: (TS17, RNA in situ) PMID:20059953; (TS19, RNA in situ) PMID:20059953
- Arnt (aryl hydrocarbon receptor nuclear translocator): (TS17, immunohistochemistry) PMID:8589438; (TS19, immunohistochemistry) PMID:8589438
- Ing2: (TS19, RNA in situ) PMID:20059953; (TS15, RNA in situ) PMID:20059953; 1 more
- Klf12: (TS17, RNA in situ) PMID:20059953; (TS15, RNA in situ) PMID:20059953; 1 more
- Polr1h: (TS19, RNA in situ) PMID:20059953; (TS15, RNA in situ) PMID:20059953; 1 more
- Hoxd9: (TS17, RNA in situ) PMID:20059953; (TS15, RNA in situ) PMID:20059953; 1 more
- Cers6: (TS19, RNA in situ) PMID:20059953
- Pitx1: (TS19, RNA in situ) PMID:20059953; (TS17, RNA in situ) PMID:20059953; 1 more
- Taf13: (TS19, RNA in situ) PMID:20059953; (TS17, RNA in situ) PMID:20059953
- Nfib (nuclear factor I/B): (TS19, RNA in situ) PMID:20059953
- Gbx2: (TS17, RNA in situ) PMID:20059953; (TS19, RNA in situ) PMID:20059953; 1 more
- Ccnh: (TS17, RNA in situ) PMID:20059953
- Trp53inp2: (TS19, RNA in situ) PMID:17238154; (TS17, RNA in situ) PMID:17238154
- Tcf7l1 (transcription factor 7 like 1 (T cell specific, HMG box)): (TS16, immunohistochemistry) PMID:22573616; (TS19, RNA in situ) PMID:22573616; 3 more
- Zfp958: (TS19, RNA in situ) PMID:20059953
- Zmynd11: (TS19, RNA in situ) PMID:20059953
- Dkk1: (TS15, RNA in situ) PMID:10495270; (TS16, RNA in situ) PMID:10495270; 6 more
- Rbp1: (TS16, immunohistochemistry) PMID:8392461
- Mid1: (TS15, RNA in situ) PMID:20059953; (TS17, RNA in situ) PMID:20059953
- Sf1: (TS19, RNA in situ) PMID:20059953; (TS17, RNA in situ) PMID:20059953; 1 more
- Zbtb16: (TS15, RNA in situ) PMID:20059953; (TS17, RNA in situ) PMID:20059953
- Rarb: (TS17, RNA in situ) PMID:20059953; (TS17, RNA in situ) PMID:10842077; 1 more
- Zfp629: (TS19, RNA in situ) PMID:20059953
- Lingo3: (TS17, RNA in situ) PMID:18297755; (TS15, RNA in situ) PMID:18297755
- Creb1: (TS19, RNA in situ) PMID:20059953; (TS15, RNA in situ) PMID:20059953; 1 more
- Mia3: (TS20, RNA in situ) PMID:15183315; (TS19, RNA in situ) PMID:15183315
- Dmrt2: (TS19, RNA in situ) PMID:20059953
- Dusp6: (TS19, RNA in situ) PMID:12128234; (TS20, RNA in situ) PMID:12128234
- Cebpb: (TS24, immunohistochemistry) PMID:24344131
- Nfix: (TS19, RNA in situ) PMID:20059953; (TS19, RNA in situ) PMID:9056636
- Psmd10: (TS19, RNA in situ) PMID:20059953
- Mycn: (TS17, RNA in situ) PMID:20059953; (TS17, RNA in situ) PMID:8404543; 4 more
- Hnrnpab: (TS19, RNA in situ) PMID:20059953; (TS17, RNA in situ) PMID:20059953; 1 more
- Pnrc1: (TS19, RNA in situ) PMID:20059953
- Sall4: (TS19, RNA in situ) PMID:12826753; (TS19, RNA in situ) PMID:20059953; 2 more
- Taf9 (TATA-box binding protein associated factor 9): (TS19, RNA in situ) PMID:20059953; (TS17, RNA in situ) PMID:20059953; 1 more
- Nedd8: (TS15, RNA in situ) PMID:20059953; (TS19, RNA in situ) PMID:20059953; 1 more
- Gli1 (GLI-Kruppel family member GLI1): (TS15, RNA in situ) PMID:20059953; (TS19, RNA in situ) PMID:25448692; 2 more
- Cxcl14: (TS20, RNA in situ) PMID:21038449; (TS19, RNA in situ) PMID:21038449; 1 more
- Polr3h: (TS17, RNA in situ) PMID:20059953; (TS19, RNA in situ) PMID:20059953
- Bhlha15: (TS19, RNA in situ) PMID:20059953
- Keap1: (TS19, RNA in situ) PMID:20059953
- Nkx3-2: (TS19, RNA in situ) PMID:12490554
- Myc: (TS17, RNA in situ) PMID:20059953; (TS19, RNA in situ) PMID:9519870; 2 more
- Tsc22d1: (TS23, RNA in situ) PMID:10473130; (TS20, RNA in situ) PMID:10473130; 5 more
- Twist2 (twist basic helix-loop-helix transcription factor 2): (TS15, RNA in situ) PMID:20059953; (TS17, RNA in situ) PMID:20059953; 1 more
- Cdkn2c (cyclin dependent kinase inhibitor 2C): (TS19, RNA in situ) PMID:20059953
- Flrt1: (TS17, RNA in situ) PMID:18448090
- Strm: (TS19, RNA in situ) PMID:20059953
- Myod1 (myogenic differentiation 1): (TS17, RNA in situ) PMID:20059953; (TS19, RNA in situ) PMID:8901056; 1 more
- Tdp2: (TS19, RNA in situ) PMID:20059953
- Clip2: (TS17, RNA in situ) PMID:20059953; (TS15, RNA in situ) PMID:20059953; 1 more
- Mcm7: (TS19, RNA in situ) PMID:20059953; (TS15, RNA in situ) PMID:20059953; 1 more
- Foxb1 (forkhead box B1): (TS17, RNA in situ) PMID:20059953; (TS19, RNA in situ) PMID:20059953
- Kat6b: (TS19, RNA in situ) PMID:20059953; (TS23, knock-in reporter) PMID:21804188; 1 more
- Meis2: (TS15, RNA in situ) PMID:20059953; (TS17, RNA in situ) PMID:20059953; 1 more
- Zfp180: (TS17, RNA in situ) PMID:20059953; (TS19, RNA in situ) PMID:20059953; 1 more
- Dlx6: (TS17, RNA in situ) PMID:22442009; (TS19, RNA in situ) PMID:22442009
- Zscan21: (TS19, RNA in situ) PMID:20059953; (TS15, RNA in situ) PMID:20059953; 1 more
- Mllt10: (TS19, RNA in situ) PMID:20059953; (TS15, RNA in situ) PMID:20059953; 1 more
- Ilf3: (TS17, RNA in situ) PMID:20059953; (TS15, RNA in situ) PMID:20059953; 1 more
- Mybbp1a: (TS15, RNA in situ) PMID:20059953; (TS19, RNA in situ) PMID:20059953; 1 more
- Polr1d: (TS15, RNA in situ) PMID:20059953; (TS19, RNA in situ) PMID:20059953
- Polr2j: (TS19, RNA in situ) PMID:20059953; (TS17, RNA in situ) PMID:20059953
- Pkd1: (TS20, RNA in situ) PMID:10781953
- Nr4a3: (TS19, RNA in situ) PMID:20059953
- Boc: (TS20, RNA in situ) PMID:11891987; (TS17, RNA in situ) PMID:11891987; 1 more
- Prdm1: (TS19, RNA in situ) PMID:18832070
- Adamts9: (TS19, RNA in situ) PMID:15939373
- Strap: (TS19, RNA in situ) PMID:20059953; (TS15, RNA in situ) PMID:20059953; 1 more
- Pbx1: (TS17, RNA in situ) PMID:20059953; (TS19, RNA in situ) PMID:20059953; 1 more
- Hoxc6: (TS15, RNA in situ) PMID:20059953; (TS17, RNA in situ) PMID:20059953
- Zbtb3: (TS19, RNA in situ) PMID:20059953
- Ruvbl2: (TS17, RNA in situ) PMID:20059953; (TS15, RNA in situ) PMID:20059953; 1 more
- Fbn1: (TS16, RNA in situ) PMID:7744963
- Basp1: (TS19, RNA in situ) PMID:20059953; (TS15, RNA in situ) PMID:20059953; 1 more
- Med16 (mediator complex subunit 16): (TS19, RNA in situ) PMID:20059953
- Pias2: (TS17, RNA in situ) PMID:20059953; (TS19, RNA in situ) PMID:20059953
- Zfp764: (TS19, RNA in situ) PMID:20059953
- Satb1: (TS19, RNA in situ) PMID:20059953
- Nr2f1: (TS22, RNA in situ) PMID:7708064; (TS24, RNA in situ) PMID:7708064
- Nkx2-5: (TS19, RNA in situ) PMID:20059953
- Sncaip: (TS19, RNA in situ) PMID:20059953
- Pomt2: (TS17, RNA in situ) PMID:18490429
- Ctnnbl1: (TS17, RNA in situ) PMID:20059953; (TS19, RNA in situ) PMID:20059953; 1 more
- Tle4: (TS19, RNA in situ) PMID:20059953; (TS17, RNA in situ) PMID:7490078; 1 more
- Sap30: (TS17, RNA in situ) PMID:20059953
- Mapk3: (TS17, immunohistochemistry) PMID:12925581
- Wnt10a: (TS17, RNA in situ) PMID:11735226
- Zfp704: (TS17, RNA in situ) PMID:17693064; (TS19, knock-in reporter) PMID:17693064; 1 more
- Rfc1: (TS17, RNA in situ) PMID:20059953; (TS19, RNA in situ) PMID:20059953
- Irx5: (TS15, RNA in situ) PMID:11520674; (TS15, RNA in situ) PMID:20059953; 2 more
- Zfp281: (TS15, RNA in situ) PMID:20059953; (TS19, RNA in situ) PMID:20059953
- Tbx3: (TS19, RNA in situ) PMID:20059953; (TS19, RNA in situ) PMID:8853987
- Tbx2: (TS15, RNA in situ) PMID:20059953; (TS19, RNA in situ) PMID:8853987; 1 more
- Npas2: (TS19, RNA in situ) PMID:20059953
- Rbm38: (TS19, RNA in situ) PMID:20059953; (TS17, RNA in situ) PMID:20059953; 1 more
- Tle1: (TS19, RNA in situ) PMID:20059953
- Six3: (TS19, RNA in situ) PMID:20059953
- Arid3a: (TS17, RNA in situ) PMID:20059953; (TS19, RNA in situ) PMID:20059953; 1 more
- Per2: (TS19, RNA in situ) PMID:20059953
- Barx2: (TS18, immunohistochemistry) PMID:15800003; (TS17, RNA in situ) PMID:9122247; 2 more
- Elob: (TS15, RNA in situ) PMID:20059953; (TS19, RNA in situ) PMID:20059953; 1 more
- Hoxa5 (homeobox A5): (TS17, RNA in situ) PMID:20059953
- Mta2: (TS15, RNA in situ) PMID:20059953; (TS19, RNA in situ) PMID:20059953; 1 more
- Rspry1 (ring finger and SPRY domain containing 1): (TS20, immunohistochemistry) PMID:26365341; (TS20, RNA in situ) PMID:26365341
- Sertad1: (TS19, RNA in situ) PMID:20059953
- Trp63 (transformation related protein 63): (TS17, RNA in situ) PMID:20059953; (TS19, RNA in situ) PMID:20059953
- Msx1: (TS15, RNA in situ) PMID:20059953; (TS19, RNA in situ) PMID:9697309; 7 more
- Rex2: (TS19, RNA in situ) PMID:20059953
- Pfdn1: (TS15, RNA in situ) PMID:20059953; (TS17, RNA in situ) PMID:20059953; 1 more
- Mtf1: (TS19, RNA in situ) PMID:20059953
- Hoxd11: (TS17, RNA in situ) PMID:20067783; (TS19, RNA in situ) PMID:20067783
- Fancc (Fanconi anemia, complementation group C): (TS16, RNA in situ) PMID:8789444
- Ash2l (ASH2 like histone lysine methyltransferase complex subunit): (TS17, RNA in situ) PMID:20059953; (TS19, RNA in situ) PMID:20059953
- Foxf2: (TS17, RNA in situ) PMID:20059953
- Nfya: (TS19, RNA in situ) PMID:20059953; (TS15, RNA in situ) PMID:20059953
- Msl3: (TS19, RNA in situ) PMID:20059953; (TS17, RNA in situ) PMID:20059953
- Sp5: (TS19, RNA in situ) PMID:20059953; (TS17, RNA in situ) PMID:20059953; 1 more
- Arid1a: (TS17, RNA in situ) PMID:11318604; (TS15, RNA in situ) PMID:11318604
- Irx3: (TS15, RNA in situ) PMID:20059953; (TS15, RNA in situ) PMID:11520674; 2 more
- Nfia: (TS19, RNA in situ) PMID:9056636; (TS19, RNA in situ) PMID:20059953; 1 more
- Kat2a (K(lysine) acetyltransferase 2A): (TS17, RNA in situ) PMID:20059953
- Orc2: (TS19, RNA in situ) PMID:20059953
- Tcf3: (TS19, RNA in situ) PMID:20059953; (TS17, RNA in situ) PMID:20059953
- Snai2: (TS16, knock-in reporter) PMID:9659933; (TS15, RNA in situ) PMID:20059953; 1 more
- Id3: (TS17, RNA in situ) PMID:20059953; (TS19, RNA in situ) PMID:20059953; 1 more
- Crabp1: (TS16, immunohistochemistry) PMID:8392461; (TS17, immunohistochemistry) PMID:8887314
- Phtf1: (TS19, RNA in situ) PMID:20059953
- Kdm5c: (TS15, RNA in situ) PMID:20059953; (TS19, RNA in situ) PMID:20059953; 1 more
- Klf3: (TS17, RNA in situ) PMID:20059953; (TS19, RNA in situ) PMID:20059953
- Alx1: (TS15, RNA in situ) PMID:20059953
- Ctbp2: (TS17, RNA in situ) PMID:10567582; (TS17, RNA in situ) PMID:20059953; 2 more
- Tead3: (TS19, RNA in situ) PMID:20059953
- Khdrbs1: (TS15, RNA in situ) PMID:20059953; (TS17, RNA in situ) PMID:20059953; 1 more
- Smad1 (SMAD family member 1): (TS19, RNA in situ) PMID:20059953; (TS15, RNA in situ) PMID:20059953
- Sox17: (TS17, RNA in situ) PMID:20059953
- Nrip1: (TS17, RNA in situ) PMID:20059953
- Sgf29: (TS15, RNA in situ) PMID:20059953; (TS17, RNA in situ) PMID:20059953; 1 more
- Rfng: (TS17, knock-in reporter) PMID:19479951
- Htra1: (TS20, RNA in situ) PMID:14973287
- Dpf2: (TS15, RNA in situ) PMID:20059953; (TS17, RNA in situ) PMID:20059953; 1 more
- Dkk2: (TS15, RNA in situ) PMID:10495270; (TS20, RNA in situ) PMID:10495270; 1 more
- Plxdc2: (TS19, knock-in reporter) PMID:17280871
- Sulf2: (TS20, RNA in situ) PMID:17593974; (TS17, RNA in situ) PMID:18213582
- Cxcl12: (TS16, RNA in situ) PMID:16166380; (TS17, RNA in situ) PMID:16166380; 1 more
- Pax1: (TS17, RNA in situ) PMID:20059953
- Pole3: (TS17, RNA in situ) PMID:20059953; (TS19, RNA in situ) PMID:20059953
- Prickle1: (TS17, RNA in situ) PMID:14516664
- Enpp2: (TS19, RNA in situ) PMID:20059953; (TS17, RNA in situ) PMID:20059953; 1 more
- Usf1: (TS19, RNA in situ) PMID:20059953; (TS17, RNA in situ) PMID:20059953
- Creb3l2: (TS19, RNA in situ) PMID:20059953
- Sfrp2: (TS19, RNA in situ) PMID:18729207
- Vax2: (TS17, RNA in situ) PMID:20059953
- Ndn: (TS17, RNA in situ) PMID:20059953
- Lef1: (TS16, immunohistochemistry) PMID:22573616; (TS19, RNA in situ) PMID:20059953; 3 more
- Foxm1: (TS19, RNA in situ) PMID:20059953; (TS17, RNA in situ) PMID:20059953
- Zscan2: (TS17, RNA in situ) PMID:20059953; (TS15, RNA in situ) PMID:20059953
- Gnasas1 (GNAS antisense RNA 1): (TS18, RNA in situ) PMID:11118888
- Ppp1r1b: (TS19, RNA in situ) PMID:20059953
- Rab2a: (TS19, RNA in situ) PMID:20059953; (TS17, RNA in situ) PMID:20059953
- Ptn: (TS17, RNA in situ) PMID:12124942
- Zfp148: (TS19, RNA in situ) PMID:20059953
- Cngb1: (TS23, RNA in situ) PMID:21267068
- Ehmt2: (TS15, RNA in situ) PMID:20059953; (TS19, RNA in situ) PMID:20059953; 1 more
- Lrrtm4: (TS15, RNA in situ) PMID:16860615
- Sirt3: (TS19, RNA in situ) PMID:20059953
- Hes6: (TS17, RNA in situ) PMID:20059953; (TS15, RNA in situ) PMID:20059953; 1 more
- Gsc: (TS19, RNA in situ) PMID:20059953; (TS17, RNA in situ) PMID:20059953
- Hbp1: (TS19, RNA in situ) PMID:20059953
- Sp3: (TS19, RNA in situ) PMID:20059953; (TS17, RNA in situ) PMID:20059953
- Nfe2: (TS17, RNA in situ) PMID:20059953; (TS19, RNA in situ) PMID:20059953
- Alyref: (TS17, RNA in situ) PMID:20059953; (TS15, RNA in situ) PMID:20059953; 1 more
- Ctnnb1: (TS17, RNA in situ) PMID:20059953; (TS20, immunohistochemistry) PMID:23994639; 2 more
- Hoxd4: (TS19, RNA in situ) PMID:20059953; (TS17, RNA in situ) PMID:20059953; 1 more
- Clmn: (TS23, RNA in situ) PMID:21267068
- Mcm4: (TS15, RNA in situ) PMID:20059953; (TS17, RNA in situ) PMID:20059953; 1 more
- Nelfcd: (TS19, RNA in situ) PMID:20059953
- Cops2: (TS17, RNA in situ) PMID:20059953; (TS19, RNA in situ) PMID:20059953
- Pkd2: (TS20, RNA in situ) PMID:10781953
- Crtc1: (TS19, RNA in situ) PMID:20059953
- Arl13b: (TS17, immunohistochemistry) PMID:20067783; (TS17, immunohistochemistry) PMID:29487109; 1 more
- Rbfox2: (TS19, RNA in situ) PMID:20059953
- Mnat1 (menage a trois 1): (TS19, RNA in situ) PMID:20059953
- Npas1: (TS19, RNA in situ) PMID:20059953
- Phf5a: (TS15, RNA in situ) PMID:20059953; (TS17, RNA in situ) PMID:20059953; 1 more
- Amigo1: (TS17, RNA in situ) PMID:18848646
- Drap1: (TS15, RNA in situ) PMID:20059953; (TS17, RNA in situ) PMID:20059953; 1 more
- Dnmt1: (TS15, RNA in situ) PMID:20059953; (TS17, RNA in situ) PMID:20059953; 1 more
- Il16 (interleukin 16): (TS23, RNA in situ) PMID:21267068
- Hoxa9: (TS19, RNA in situ) PMID:20059953; (TS15, RNA in situ) PMID:20059953; 1 more
- Ntn3: (TS20, RNA in situ) PMID:10366627
- Fubp1: (TS17, RNA in situ) PMID:20059953; (TS19, RNA in situ) PMID:20059953
- Myf5: (TS17, RNA in situ) PMID:20059953; (TS19, knock-in reporter) PMID:15964993; 1 more
- Nfe2l1 (nuclear factor, erythroid derived 2,-like 1): (TS19, RNA in situ) PMID:20059953; (TS15, RNA in situ) PMID:20059953; 1 more
- Scx: (TS15, RNA in situ) PMID:20059953; (TS19, RNA in situ) PMID:14568104; 5 more
- Cbx3: (TS17, RNA in situ) PMID:20059953; (TS15, RNA in situ) PMID:20059953; 1 more
- Wwp1: (TS19, RNA in situ) PMID:20059953
- Zfp398: (TS17, RNA in situ) PMID:20059953; (TS19, RNA in situ) PMID:20059953
- Mapk1 (mitogen-activated protein kinase 1): (TS17, immunohistochemistry) PMID:12925581
- Zbtb17: (TS19, RNA in situ) PMID:20059953
- Cebpa: (TS17, RNA in situ) PMID:20059953
- Snw1: (TS19, RNA in situ) PMID:20059953; (TS17, RNA in situ) PMID:20059953; 1 more
- Zfp105: (TS19, RNA in situ) PMID:20059953
- Egln3: (TS20, immunohistochemistry) PMID:10543731
- Vcan: (TS19, RNA in situ) PMID:9486530; (TS17, RNA in situ) PMID:9486530
- Tceal8: (TS17, RNA in situ) PMID:20059953
- Bmpr1a (bone morphogenetic protein receptor, type 1A): (TS19, immunohistochemistry) PMID:8592941; (TS19, RNA in situ) PMID:24098149
- Tbx15: (TS17, RNA in situ) PMID:20059953; (TS15, RNA in situ) PMID:20059953; 1 more
- Snapc2: (TS17, RNA in situ) PMID:20059953; (TS19, RNA in situ) PMID:20059953
- Tfap2b: (TS19, RNA in situ) PMID:20059953; (TS17, RNA in situ) PMID:20059953
- Daam1: (TS17, RNA in situ) PMID:15533824
- Dlx5: (TS15, RNA in situ) PMID:12895028; (TS19, RNA in situ) PMID:22442009; 1 more
- Zfp282: (TS19, RNA in situ) PMID:20059953
- Ewsr1: (TS17, RNA in situ) PMID:20059953
- Polr2g: (TS15, RNA in situ) PMID:20059953; (TS19, RNA in situ) PMID:20059953; 1 more
- Alx3: (TS22, RNA in situ) PMID:9676189; (TS17, RNA in situ) PMID:20059953; 1 more
- Hoxa4 (homeobox A4): (TS15, RNA in situ) PMID:20059953; (TS19, RNA in situ) PMID:20059953
- Nfkbib: (TS19, RNA in situ) PMID:20059953
- Rnf2: (TS15, RNA in situ) PMID:20059953; (TS19, RNA in situ) PMID:20059953; 1 more
- Wwtr1: (TS19, RNA in situ) PMID:20059953
- Palld: (TS19, RNA in situ) PMID:18924229; (TS17, RNA in situ) PMID:18924229
- Mef2a: (TS19, RNA in situ) PMID:20059953; (TS19, RNA in situ) PMID:8026334
- Smad2: (TS19, RNA in situ) PMID:20059953
- Gja1: (TS15, immunohistochemistry) PMID:18946008
- Psmc3: (TS19, RNA in situ) PMID:20059953; (TS15, RNA in situ) PMID:20059953; 1 more
- Phc1: (TS17, RNA in situ) PMID:20059953; (TS15, RNA in situ) PMID:20059953; 1 more
- Hic1: (TS22, RNA in situ) PMID:10072440; (TS20, RNA in situ) PMID:10072440; 4 more
- Ptpn12 (protein tyrosine phosphatase, non-receptor type 12): (TS14, RNA in situ) PMID:17070019
- Utf1: (TS19, RNA in situ) PMID:20059953
- Smyd1: (TS19, RNA in situ) PMID:20059953
- Dcn: (TS20, immunohistochemistry) PMID:11357198
- Tacc3: (TS17, RNA in situ) PMID:20059953
- Creb3: (TS19, RNA in situ) PMID:20059953
- Etv1: (TS19, RNA in situ) PMID:9285689
- Hlx: (TS19, RNA in situ) PMID:20059953; (TS22, RNA in situ) PMID:8901056
- E2f7: (TS17, RNA in situ) PMID:20059953; (TS19, RNA in situ) PMID:20059953
- Kank2: (TS19, RNA in situ) PMID:20059953
- Pqbp1: (TS17, RNA in situ) PMID:20059953; (TS19, RNA in situ) PMID:20059953
- Fgfr1: (TS17, RNA in situ) PMID:1315677; (TS15, RNA in situ) PMID:1315677
- Efna1: (TS19, RNA in situ) PMID:16466970
- Pxdn (peroxidasin): (TS17, RNA in situ) PMID:18848646
- Snip1: (TS19, RNA in situ) PMID:20059953
- Mllt1 (myeloid/lymphoid or mixed-lineage leukemia; translocated to, 1): (TS15, RNA in situ) PMID:20059953
- Hoxa7: (TS19, RNA in situ) PMID:20059953; (TS17, RNA in situ) PMID:20059953
- Synpo2l: (TS20, RNA in situ) PMID:20215401
- Taf1: (TS15, RNA in situ) PMID:20059953; (TS19, RNA in situ) PMID:20059953; 1 more
- Men1: (TS19, RNA in situ) PMID:20059953; (TS17, RNA in situ) PMID:20059953
- Dr1 (down-regulator of transcription 1): (TS15, RNA in situ) PMID:20059953
- Pias4: (TS21, RNA in situ) PMID:10854042
- Prkar1a: (TS19, RNA in situ) PMID:20059953; (TS17, RNA in situ) PMID:20059953
- Rexo4: (TS19, RNA in situ) PMID:20059953
- Lmo4 (LIM domain only 4): (TS15, RNA in situ) PMID:20059953; (TS17, RNA in situ) PMID:20059953; 2 more
- Carhsp1: (TS15, RNA in situ) PMID:20059953; (TS17, RNA in situ) PMID:20059953
- Evx1: (TS20, RNA in situ) PMID:7579515
- Scmh1: (TS19, RNA in situ) PMID:20059953; (TS17, RNA in situ) PMID:20059953
- Zeb1: (TS19, knock-in reporter) PMID:16598713; (TS17, knock-in reporter) PMID:16598713; 1 more
- Hdac5: (TS19, RNA in situ) PMID:20059953
- Hif1a: (TS19, RNA in situ) PMID:20059953; (TS17, RNA in situ) PMID:20059953; 1 more
- Mapk8: (TS19, RNA in situ) PMID:20059953; (TS17, RNA in situ) PMID:20059953
- Hexim1 (hexamethylene bis-acetamide inducible 1): (TS19, RNA in situ) PMID:20059953
- Spry1: (TS17, RNA in situ) PMID:20059953
